Organism: Caenorhabditis elegans
Source: WormEnrichr library GO Cellular Component 2018
Set type: genes annotated to a Gene Ontology cellular component

Genes (21):
K08C7.6, spcs-2, slc-17.1, mekk-3, T03G6.3, oig-2, ccch-1, R151.10, csq-1, sca-1, F44A2.5, unc-68, K07F5.15, dgtr-1, itr-1, F57C2.5, C29F5.1, emc-2, ndx-1, ptp-1, Y54E5A.5

Gene set: sarcoplasmic reticulum (GO:0016529)
